# Episodic Kinesigenic Dyskinesia

Organism: Homo sapiens
Source: Rat Genome Database disease ontology annotations
Evidence codes: IAGP association of genotype and phenotype

Genes annotated directly (3):
- KCNA1 (potassium voltage-gated channel subfamily A member 1): IAGP from ClinVar PMID:25741868
- KCNJ10 (potassium inwardly rectifying channel subfamily J member 10): IAGP from ClinVar PMID:25741868
- PRRT2 (proline rich transmembrane protein 2): IAGP from ClinVar PMID:2131349; IAGP from ClinVar PMID:23077026

Identifier: DOID:9009225
Parent terms: is a dystonia
Child terms with annotated genes: episodic kinesigenic dyskinesia 1 (1)
